NHLRC3
Homo sapiens, miEAA, NPInter mature

microRNAs (91):
- hsa-miR-379-3p
- hsa-miR-3173-3p
- hsa-miR-671-3p
- hsa-miR-7-1-3p
- hsa-miR-4325
- hsa-miR-96-3p
- hsa-miR-409-3p
- hsa-miR-4301
- hsa-miR-548w
- hsa-miR-548a-5p
- hsa-miR-203a-3p
- hsa-miR-4309
- hsa-miR-3202
- hsa-miR-2276-3p
- hsa-miR-642a-5p
- hsa-miR-145-3p
- hsa-miR-30d-3p
- hsa-miR-4293
- hsa-miR-2355-5p
- hsa-miR-148b-3p
- hsa-miR-3188
- hsa-miR-188-3p
- hsa-miR-202-3p
- hsa-miR-216b-5p
- hsa-miR-134-5p
- hsa-miR-424-3p
- hsa-miR-1271-5p
- hsa-miR-4264
- hsa-miR-507
- hsa-miR-548i
- hsa-miR-1258
- hsa-miR-1915-3p
- hsa-miR-513c-5p
- hsa-miR-548g-3p
- hsa-miR-514b-3p
- hsa-miR-3163
- hsa-miR-3118
- hsa-miR-873-5p
- hsa-miR-374b-3p
- hsa-miR-2052
- hsa-miR-1236-3p
- hsa-miR-557
- hsa-miR-98-5p
- hsa-miR-1976
- hsa-miR-758-3p
- hsa-miR-299-3p
- hsa-miR-765
- hsa-miR-548d-3p
- hsa-miR-3065-3p
- hsa-miR-516b-3p
- hsa-miR-491-3p
- hsa-miR-548b-3p
- hsa-miR-548c-3p
- hsa-miR-583
- hsa-miR-4326
- hsa-miR-4266
- hsa-miR-548j-5p
- hsa-miR-7-2-3p
- hsa-miR-4261
- hsa-miR-3529-5p
- hsa-miR-1225-3p
- hsa-miR-4458
- hsa-miR-4500
- hsa-miR-1253
- hsa-miR-877-3p
- hsa-miR-30a-3p
- hsa-miR-302f
- hsa-miR-495-3p
- hsa-miR-541-3p
- hsa-miR-646
- hsa-miR-513a-3p
- hsa-miR-526b-3p
- hsa-miR-1206
- hsa-miR-22-3p
- hsa-miR-182-3p
- hsa-miR-4303
- hsa-miR-651-5p
- hsa-miR-30e-3p
- hsa-miR-2114-3p
- hsa-miR-3148
- hsa-miR-374a-3p
- hsa-miR-548h-5p
- hsa-miR-483-3p
- hsa-miR-30b-3p
- hsa-miR-105-3p
- hsa-miR-875-3p
- hsa-miR-4270
- hsa-miR-559
- hsa-miR-888-3p
- hsa-miR-196a-3p
- hsa-miR-532-3p
